Organism: Mus musculus
Source: MSigDB 2026.2.Mm, Mammalian Phenotype Ontology

Members (12):
Ucp2, Lancl1, Rgn, Sike1, Msrb1, Gfer, Selenov, Slc25a48, Nfe2l2, Mtfmt, Xdh, Slc38a2

Set: MP_ABNORMAL_MALONDIALDEHYDE_LEVEL
any anomaly in the amount of the dialdehyde that is propane substituted by two oxo groups at the terminal carbon atoms respectively, typically found in the enol form, and is a marker of oxidative stress
Exact source: MP:0014866
